Organism: Caenorhabditis elegans
Source: WormBase phenotype annotations

Genes whose perturbation gives this phenotype (119):
- T07G12.8 (pseudo): (allele) WB:WBVar00250471
- Y43F4B.11 (ncRNA): (RNAi) WBPaper00024405
- him-10 (Kinetochore protein Nuf2 homolog): (RNAi) WBPaper00024388
- klp-3 (Kinesin-like protein;Kinesin-like protein klp-3): (RNAi) WBPaper00002848; (RNAi) WBPaper00024200; (RNAi) WBPaper00003965
- lem-2 (LEM protein 2): (RNAi) WBPaper00005828
- dpy-26 (Condensin complex subunit dpy-26): (allele) WBPaper00032450
- hcp-1 (HoloCentric chromosome binding Protein): (RNAi) WBPaper00024388; (RNAi) WBPaper00003772
- vrk-1 (Serine/threonine-protein kinase VRK1): (RNAi) WBPaper00028895
- his-15 (Histone H2B 1): (RNAi) WBPaper00005085
- lpin-1 (LNS2/PITP domain-containing protein): (RNAi) WBPaper00033438
- csg-8: (allele) WBPaper00003469
- icp-1 (Inner centromere protein ARK-binding domain-containing protein): (RNAi) WBPaper00005872; (RNAi) WBPaper00004389
- cdt-1 (CDT1 Geminin-binding domain-containing protein): (RNAi) WBPaper00005912
- cdc-48.3 (ATPase family protein 2 homolog): (RNAi) WBPaper00032264
- csc-1: (RNAi) WBPaper00005872
- C29E4.12 (Protein FMC1 homolog): (RNAi) WBPaper00027033
- elc-1 (Elongin-C): (RNAi) WBPaper00026616
- klp-12 (Kinesin-like protein klp-12): (RNAi) WBPaper00003975
- tim-1 (Protein timeless homolog): (allele) WBPaper00003469
- cls-3 (Protein CLASP-3): (RNAi) WBPaper00024200
- dhc-1 (Dynein heavy chain, cytoplasmic): (RNAi) WBPaper00025116
- emr-1 (Emerin homolog 1): (RNAi) WBPaper00005828
- his-56 (Histone H4): (RNAi) WBPaper00005085
- air-1 (Aurora kinase): (RNAi) WBPaper00003325
- T23G11.10 (uncharacterized protein): (RNAi) WBPaper00024388
- dmo-6: (allele) WBPaper00003469
- bub-3 (Mitotic checkpoint protein bub-3): (RNAi) WBPaper00024200
- smc-4 (Structural maintenance of chromosomes protein 4): (RNAi) WBPaper00027033
- his-9 (Histone H3): (RNAi) WBPaper00005085
- ZK1055.6 (DUF4139 domain-containing protein;Protein F37C4.5;Transposase): (RNAi) WBPaper00024388
- lin-5 (Spindle apparatus protein lin-5): (RNAi) WBPaper00005878
- cls-1 (Protein CLASP-1): (RNAi) WBPaper00024200
- klp-16 (Kinesin motor domain-containing protein): (RNAi) WBPaper00003965
- csg-6: (allele) WBPaper00003469
- erh-2 (Enhancer of rudimentary homolog 2): (RNAi) WBPaper00027033
- K06A5.2 (DUF389 domain membrane protein): (RNAi) WBPaper00003402
- ZK858.5 (TM2 domain-containing protein ZK858.5): (RNAi) WBPaper00006352
- his-11 (Histone H2B 1): (RNAi) WBPaper00005085
- cTel54X.2 (F-box domain-containing protein): (RNAi) WBPaper00004215
- his-57 (Histone H2A): (RNAi) WBPaper00003975
- ndc-80 (Kinetochore protein ndc-80): (RNAi) WBPaper00044471
- klp-19 (Kinesin-like protein klp-19): (RNAi) WBPaper00024405
- cls-2 (Protein CLASP-2;TOG domain-containing protein): (RNAi) WBPaper00024200
- rack-1 (Small ribosomal subunit protein RACK1): (RNAi) WBPaper00034709
- dnc-1 (Dynactin subunit 1;Dynein associated protein domain-containing protein): (RNAi) WBPaper00003225
- pph-6 (Serine/threonine-protein phosphatase 6 catalytic subunit): (RNAi) WBPaper00024200
- hcp-2 (HoloCentric chromosome binding Protein): (RNAi) WBPaper00024388; (RNAi) WBPaper00003772
- gpr-2 (G-protein regulator 2): (RNAi) WBPaper00005878
- elb-1 (Ubiquitin-like domain-containing protein): (RNAi) WBPaper00026616
- calu-1 (EF-hand domain-containing protein;Reticulocalbin-3): (RNAi) WBPaper00024200
- scc-3 (Cohesin subunit scc-3): (RNAi) WBPaper00027710; (RNAi) WBPaper00005937
- dpy-28 (Condensin complex subunit 1): (allele) WBPaper00032450
- his-25 (Histone H3): (RNAi) WBPaper00005085
- rec-8 (Meiotic recombination protein rec-8): (RNAi) WBPaper00024355
- tbg-1 (Tubulin gamma chain): (RNAi) WBPaper00004785; (RNAi) WBPaper00024200
- npp-19 (Nucleoporin NUP35): (RNAi) WBPaper00032497
- smc-3 (Structural maintenance of chromosomes protein 3): (RNAi) WBPaper00005937
- cdc-25.1 (M-phase inducer phosphatase cdc-25.1): (RNAi) WBPaper00003402
- klp-17 (Kinesin motor domain-containing protein): (RNAi) WBPaper00003965; (RNAi) WBPaper00003893
- dnc-2 (putative dynactin subunit 2): (RNAi) WBPaper00003225
- his-64 (Histone H4): (RNAi) WBPaper00005085
- enpl-1 (Endoplasmin homolog): (RNAi) WBPaper00024200
- arx-1 (Actin-related protein 3): (RNAi) WBPaper00024200
- his-13 (Histone H3): (RNAi) WBPaper00005085
- Y43F4B.12 (ncRNA): (RNAi) WBPaper00024405
- ttn-1 (Ig-like domain-containing protein;Titin;Titin homolog): (RNAi) WBPaper00024200
- sas-5 (Spindle assembly abnormal protein 5): (RNAi) WBPaper00024973
- plk-1 (Serine/threonine-protein kinase plk-1): (RNAi) WBPaper00024200
- ran-3 (Regulator of chromosome condensation): (RNAi) WBPaper00005637
- csg-1: (allele) WBPaper00003469
- gck-1 (Germinal center kinase 1;non-specific serine/threonine protein kinase): (RNAi) WBPaper00024200
- T10B5.3 (Small-subunit processome Utp12 domain-containing protein;Utp12 domain-containing protein): (RNAi) WBPaper00028956
- mau-2 (Maternal uncoordinated protein 2): (RNAi) WBPaper00027710
- coh-1 (Rad21/Rec8-like protein C-terminal eukaryotic domain-containing protein;Rad21_Rec8 domain-containing protein): (RNAi) WBPaper00005937
- his-12 (Histone H2A): (RNAi) WBPaper00005085
- csg-4: (allele) WBPaper00003469
- gsp-2 (Serine/threonine-protein phosphatase PP1-beta): (RNAi) WBPaper00005980; (RNAi) WBPaper00006218
- ZK688.9 (TIP41-like protein): (allele) WBPaper00003469
- fln-1 (Calponin-homology (CH) domain-containing protein;FiLamiN (actin binding protein) homolog): (RNAi) WBPaper00024200
- xbx-6 (Protein lifeguard 1-like): (RNAi) WBPaper00024388
- csg-2: (allele) WBPaper00003469
- F58A4.6 (DUF4807 domain-containing protein): (RNAi) WBPaper00003702; (RNAi) WBPaper00028456
- him-1 (Structural maintenance of chromosomes protein 1): (allele) WBPaper00005919; (RNAi) WBPaper00005937; (RNAi) WBPaper00005919
- csg-7: (allele) WBPaper00003469
- coh-3 (Rad21/Rec8-like protein C-terminal eukaryotic domain-containing protein): (RNAi) WBPaper00005937
- T07G12.21: (allele) WB:WBVar00250471
- kle-2 (Condensin-2 complex subunit kle-2): (RNAi) WBPaper00027033
- hcp-6 (Condensin-2 complex subunit hcp-6): (allele) WBPaper00032450
- vps-39 (CNH domain-containing protein;Vacuolar protein sorting-associated protein 39 homolog): (allele) WB:WBVar00251168
- ify-1 (Securin-like protein): (RNAi) WBPaper00005604
- zim-1 (C2H2-type domain-containing protein): (allele) WB:WBVar00250471
- npp-8 (Nucleoporin Nup133/Nup155-like C-terminal domain-containing protein;Nucleoporin Nup133/Nup155-like N-terminal domain-containing protein;Nucleoporin_N domain-containing protein): (RNAi) WBPaper00026834
- cks-1 (Cyclin-dependent kinases regulatory subunit): (RNAi) WBPaper00004803
- klp-15 (Kinesin motor domain-containing protein): (RNAi) WBPaper00003965
- fbxa-6 (F-box domain-containing protein): (RNAi) WBPaper00004215
- T07G12.20: (allele) WB:WBVar00250471
- cdl-1 (Histone RNA hairpin-binding protein): (RNAi) WBPaper00005085
- F35G12.7 (Divalent-cation tolerance protein CutA): (RNAi) WBPaper00027033
- his-16 (Histone H2A): (RNAi) WBPaper00005085
- npr-30 (G-protein coupled receptors family 1 profile domain-containing protein): (RNAi) WBPaper00004215
- sep-1 (Separin homolog sep-1): (RNAi) WBPaper00005604; (RNAi) WBPaper00040142
- baf-1 (Barrier-to-autointegration factor 1): (allele) WBPaper00028895; (RNAi) WBPaper00028895
- knl-3 (Kinetochore NuLl): (RNAi) WBPaper00028956
- his-46 (Histone H4): (RNAi) WBPaper00005085
- mel-26 (Protein maternal effect lethal 26;Protein roadkill): (RNAi) WBPaper00006352
- hcp-4 (HoloCentric chromosome binding Protein): (RNAi) WBPaper00004735
- his-42 (Histone H3): (RNAi) WBPaper00005085
- gsto-1 (Glutathione transferase omega-1): (RNAi) WBPaper00027033
- gpr-1 (G-protein regulator 1): (RNAi) WBPaper00005878
- his-44 (Histone H2B 1): (RNAi) WBPaper00005085
- scc-2 (Nipped-B-like protein scc-2): (RNAi) WBPaper00027710
- gsp-1 (Serine/threonine-protein phosphatase PP1-alpha): (RNAi) WBPaper00006218
- scc-1 (Sister chromatid cohesion protein 1): (RNAi) WBPaper00005937; (RNAi) WBPaper00005919
- hcp-3 (Histone H3-like centromeric protein hcp-3): (RNAi) WBPaper00003702; (RNAi) WBPaper00028456
- air-2 (Aurora/IPL1-related protein kinase 2): (RNAi) WBPaper00024200; (RNAi) WBPaper00003548; (RNAi) WBPaper00004389; 1 more
- rsa-1 (Serine/threonine-protein phosphatase 2A regulatory subunit rsa-1): (RNAi) WBPaper00038214
- mel-28 (Protein mel-28): (allele) WBPaper00051423; (allele) WB:WBVar00144877; (RNAi) WBPaper00028456; 1 more
- his-43 (Histone H2A): (RNAi) WBPaper00005085
- csg-3: (allele) WBPaper00003469

Further genes annotated to more specific terms (291):
21ur-12960, apc-11, arp-6, arx-5, aspm-1, atg-7, atl-1, bbs-4, bir-1, brc-1, brd-1, bub-1, bud-13, C05C10.5, C17G10.1, C30G12.6, C34B2.4, C34F6.1, C37F5.2, C49C8.6, cap-1, capg-1, capg-2, car-1, cdc-6,
cec-5, cep-1, chk-1, chk-2, chkr-2, chs-1, cids-1, cids-2, cin-4, cki-2, clec-64, cmd-1, col-84, cpar-1, cpg-1, cpg-2, cra-1, csr-1, ctf-4, cya-2, cyb-1, cyb-2.1, cyb-2.2, cyb-3, dcr-1,
deb-1, dlc-1, dpy-21, drh-3, dsb-1, duo-1, egl-50, ego-1, eif-2gamma, eif-3.B, ekl-1, emb-26, emb-30, eri-1, eri-3, eri-5, ess-2, evl-18, F13D12.5, F25G6.9, F33H2.6, F46A9.15, F56C9.12, F56F4.t1, fbf-2,
fbxa-108, fkb-7, fzy-1, gcna-1, gid-7, gldr-2, gmn-1, gna-2, gtsf-1, H31G24.3, hars-1, hda-1, her-1, hil-5, him-11, him-13, him-14, him-17, him-19, him-2, him-3, him-4, him-5, him-6, him-7,
him-8, his-1, his-17, his-18, his-19, his-2, his-20, his-21, his-22, his-27, his-28, his-3, his-31, his-35, his-38, his-39, his-4, his-40, his-47, his-48, his-49, his-5, his-50, his-51, his-52,
his-53, his-54, his-58, his-6, his-60, his-61, his-62, his-63, his-65, his-66, his-67, his-68, his-7, his-8, hmg-20, hpo-9, hrpk-1, htp-1, htp-2, htp-3, htz-1, hus-1, icd-2, ife-2, K02B12.t1,
K04C2.t3, klp-18, klp-7, knl-1, knl-2, lab-1, let-92, lex-1, lig-1, lin-1, linc-30, lipl-5, lips-9, lmn-1, M106.6, mbk-2, mcm-2, mcm-3, mcm-5, mcm-6, mcm-7, mdf-1, mdf-2, mei-1, mei-2,
mesp-1, mina-1, mix-1, mob-4, moc-3, mog-5, mre-11, mrg-1, mrpl-35, mrpl-37, mrt-2, mut-3, mut-7, nhr-2, nos-2, npp-10, npp-12, npp-18, npp-3, ogr-2, old-2, paa-1, pam-1, parg-1, pcn-1,
pept-3, pid-3, piga-1, plk-2, ppfr-1, pri-1, prp-38, prp-4, prp-8, rad-4, rad-50, rad-51, raga-1, rbx-1, rde-2, rde-3, rfc-1, rfs-1, rnr-1, rnr-2, rpa-1, rpa-2, rpl-22, rpl-35, rpt-6,
rrf-3, san-1, sao-1, set-2, sgo-1, skr-1, skr-12, skr-13, skr-2, sld-2, smc-5, smk-1, spdl-1, spig-18, spt-16, srgp-1, srpa-68, srxa-10, such-1, sur-6, sws-1, syp-1, syp-2, syp-3, T07F10.5,
T24A6.1, T24F1.10, tac-1, tag-307, tat-5, thoc-2, tlk-1, tofu-6, top-1, top-2, tost-1, twk-26, ula-1, unc-116, unc-71, unc-86, vig-1, viln-1, VM106R.1, W02D9.2, W09G3.7, W09H1.4, W09H1.9, wbp-11, xnd-1,
xpf-1, Y23H5A.12, Y43E12A.3, Y53C12B.1, Y65B4A.4, Y66D12A.16, Y69A2AR.t2, Y71H2B.2, zhp-1, zhp-2, zhp-3, zhp-4, zim-2, zim-3, ZK1248.5, ZK177.14

Phenotype: chromosome segregation variant
Any variation in the processes that regulate the apportionment of chromosomes to each of two daughter cells compared to control.
Identifier: WBPhenotype:0000773
Parent terms: is a cell homeostasis metabolism variant
Child terms with annotated genes: sister chromatid segregation defective early emb (90); chromosome segregation variant karyomeres early emb (35); mitotic chromosome segregation variant (73); meiotic chromosome segregation variant (210); chromosome alignment variant (13); aneuploidy (190)
